MP_ABNORMAL_PITUITARY_INTERMEDIATE_LOBE_MORPHOLOGY
Mus musculus, MSigDB 2026.2.Mm, Mammalian Phenotype Ontology

any structural anomaly of the thin boundary between the adenohypophysis and neurohypophysis of the pituitary that produces melanocyte stimulating hormone (MSH); this area is small or absent in mammalian adults

Exact source: MP:0008130

Members (8):
Lhx3, Tpx2, Drd2, Cdkn2c, Slc6a3, Tcf7l2, Cdkn1b, Irs2
